# protein-glutamate O-methyltransferase activity

Organism: Bos taurus
Source: Gene Ontology annotations
Aspect: molecular function
Evidence codes: ISS sequence or structural similarity

Catalysis of the reaction: S-adenosyl-L-methionine + protein L-glutamate = S-adenosyl-L-homocysteine + protein L-glutamate 5-methyl ester; this reaction is the methylation of peptidyl-L-glutamate to form peptidyl-L-glutamate 5-methyl ester.

Genes annotated directly (1):
- DCPH1 (damage control phosphatase 1): enables, ISS

Identifier: GO:0008983
Synonyms: protein glutamate O-methylase activity; protein glutamate O-methyltransferase activity
Parent terms: is a S-adenosylmethionine-dependent methyltransferase activity; is a protein carboxyl O-methyltransferase activity
